kidney development (GO:0001822)
Mus musculus, miEAA, GO Annotations indirect mature

microRNAs (218):
mmu-let-7b-5p, mmu-miR-106a-5p, mmu-miR-106b-5p, mmu-miR-10a-5p, mmu-miR-10b-5p, mmu-miR-1187, mmu-miR-1188-5p, mmu-miR-1192, mmu-miR-1195, mmu-miR-122-5p, mmu-miR-124-3p, mmu-miR-124-5p, mmu-miR-125a-3p, mmu-miR-125b-2-3p, mmu-miR-1264-3p, mmu-miR-126a-3p, mmu-miR-126a-5p, mmu-miR-128-3p, mmu-miR-129-1-3p, mmu-miR-129-2-3p, mmu-miR-129-5p, mmu-miR-133a-3p, mmu-miR-136-5p, mmu-miR-140-3p, mmu-miR-140-5p,
mmu-miR-141-3p, mmu-miR-142a-5p, mmu-miR-143-5p, mmu-miR-145a-5p, mmu-miR-145b, mmu-miR-146a-5p, mmu-miR-146b-5p, mmu-miR-148a-3p, mmu-miR-148b-3p, mmu-miR-149-5p, mmu-miR-150-5p, mmu-miR-152-3p, mmu-miR-154-5p, mmu-miR-155-5p, mmu-miR-15a-5p, mmu-miR-16-5p, mmu-miR-17-3p, mmu-miR-17-5p, mmu-miR-181a-5p, mmu-miR-185-5p, mmu-miR-1894-5p, mmu-miR-1896, mmu-miR-1904, mmu-miR-1912-3p, mmu-miR-1931,
mmu-miR-1941-5p, mmu-miR-1955-5p, mmu-miR-195a-5p, mmu-miR-1960, mmu-miR-1962, mmu-miR-1971, mmu-miR-1981-5p, mmu-miR-199a-5p, mmu-miR-19a-3p, mmu-miR-19b-3p, mmu-miR-200a-3p, mmu-miR-200b-3p, mmu-miR-203-5p, mmu-miR-204-5p, mmu-miR-20a-5p, mmu-miR-20b-5p, mmu-miR-210-3p, mmu-miR-2136, mmu-miR-218-5p, mmu-miR-223-3p, mmu-miR-224-5p, mmu-miR-23a-3p, mmu-miR-23b-3p, mmu-miR-24-3p, mmu-miR-26a-5p,
mmu-miR-27a-3p, mmu-miR-27b-3p, mmu-miR-290a-5p, mmu-miR-292a-5p, mmu-miR-297a-5p, mmu-miR-297b-3p, mmu-miR-29a-3p, mmu-miR-29b-1-5p, mmu-miR-29b-3p, mmu-miR-301b-3p, mmu-miR-3062-5p, mmu-miR-3064-5p, mmu-miR-3065-5p, mmu-miR-3071-5p, mmu-miR-3072-3p, mmu-miR-3078-5p, mmu-miR-3083-5p, mmu-miR-3085-3p, mmu-miR-3089-5p, mmu-miR-3090-3p, mmu-miR-3094-5p, mmu-miR-3098-3p, mmu-miR-30a-5p, mmu-miR-30b-5p, mmu-miR-30c-5p,
mmu-miR-30d-5p, mmu-miR-30e-5p, mmu-miR-31-5p, mmu-miR-3101-5p, mmu-miR-3105-3p, mmu-miR-3110-5p, mmu-miR-324-3p, mmu-miR-329-3p, mmu-miR-335-3p, mmu-miR-338-5p, mmu-miR-339-5p, mmu-miR-340-5p, mmu-miR-344-3p, mmu-miR-344b-3p, mmu-miR-344c-3p, mmu-miR-344d-3p, mmu-miR-344e-3p, mmu-miR-344g-3p, mmu-miR-3470a, mmu-miR-3473a, mmu-miR-3473b, mmu-miR-3473d, mmu-miR-34a-5p, mmu-miR-34b-5p, mmu-miR-362-3p,
mmu-miR-362-5p, mmu-miR-369-3p, mmu-miR-374b-5p, mmu-miR-381-3p, mmu-miR-383-5p, mmu-miR-384-5p, mmu-miR-3963, mmu-miR-410-3p, mmu-miR-425-5p, mmu-miR-429-3p, mmu-miR-434-3p, mmu-miR-449a-5p, mmu-miR-465a-5p, mmu-miR-465b-5p, mmu-miR-465c-5p, mmu-miR-466a-3p, mmu-miR-466a-5p, mmu-miR-466b-3p, mmu-miR-466c-3p, mmu-miR-466d-3p, mmu-miR-466d-5p, mmu-miR-466e-3p, mmu-miR-466e-5p, mmu-miR-466f-3p, mmu-miR-466h-5p,
mmu-miR-466i-3p, mmu-miR-466i-5p, mmu-miR-466j, mmu-miR-466k, mmu-miR-466l-5p, mmu-miR-466m-3p, mmu-miR-466m-5p, mmu-miR-466n-3p, mmu-miR-466n-5p, mmu-miR-466o-3p, mmu-miR-466p-3p, mmu-miR-466p-5p, mmu-miR-466q, mmu-miR-467a-5p, mmu-miR-467f, mmu-miR-467g, mmu-miR-468-3p, mmu-miR-471-5p, mmu-miR-485-5p, mmu-miR-488-3p, mmu-miR-495-3p, mmu-miR-497a-5p, mmu-miR-497b, mmu-miR-499-5p, mmu-miR-500-3p,
mmu-miR-501-3p, mmu-miR-503-5p, mmu-miR-504-5p, mmu-miR-5101, mmu-miR-5113, mmu-miR-5123, mmu-miR-5125, mmu-miR-5127, mmu-miR-539-3p, mmu-miR-539-5p, mmu-miR-541-5p, mmu-miR-543-3p, mmu-miR-546, mmu-miR-654-3p, mmu-miR-669a-3-3p, mmu-miR-669a-3p, mmu-miR-669c-3p, mmu-miR-669f-3p, mmu-miR-669m-3p, mmu-miR-669m-5p, mmu-miR-669o-3p, mmu-miR-674-5p, mmu-miR-675-3p, mmu-miR-679-3p, mmu-miR-680,
mmu-miR-687, mmu-miR-690, mmu-miR-703, mmu-miR-713, mmu-miR-741-3p, mmu-miR-743a-3p, mmu-miR-743b-3p, mmu-miR-758-3p, mmu-miR-760-3p, mmu-miR-7a-5p, mmu-miR-7b-5p, mmu-miR-802-5p, mmu-miR-875-3p, mmu-miR-878-5p, mmu-miR-879-5p, mmu-miR-882, mmu-miR-9-5p, mmu-miR-93-5p
